GO term: alternative mRNA splicing, via spliceosome
Species: Gallus gallus
Database: Gene Ontology annotations
Description: The process of generating multiple mRNA molecules from a given set of exons by differential use of exons from the primary transcript(s) to form multiple mature mRNAs that vary in their exon composition.
Identifier: GO:0000380
Synonyms: alternative nuclear mRNA splicing, via spliceosome
Parent terms: is a mRNA splicing, via spliceosome
Aspect: biological process
Evidence codes: IBA biological aspect of ancestor; IDA direct assay; IEA electronic annotation

Genes annotated directly (2):
- CELF2 (CUGBP Elav-like family member 2): involved in, IDA PMID:15226369
- RSRC1 (arginine and serine rich coiled-coil 1): involved in, IEA; IBA

Genes annotated directly: involved in, IBA (4):
HNRNPU, HNRNPUL1, SFSWAP, SLIRP

Genes annotated directly: involved in, IBA; IEA (4):
RBM17, DDX17, SFPQ, DDX5

Genes annotated directly: involved in, IEA (7):
- STRAP (serine/threonine kinase receptor associated protein)
- HNRNPM (heterogeneous nuclear ribonucleoprotein M)
- SRSF1 (serine and arginine rich splicing factor 1)
- CDK13 (cyclin dependent kinase 13)
- BCLAF3 (BCLAF1 and THRAP3 family member 3)
- SRSF6 (serine and arginine rich splicing factor 6)
- SLU7 (SLU7 homolog, splicing factor)
